orofacial cleft 11
Xenopus tropicalis, Alliance of Genome Resources disease annotations

An orofacial cleft that has material basis in heterozygous mutation in the BMP4 gene on chromosome 14q22.

Identifier: DOID:0080404
Synonyms: nonsyndromic cleft lip with or without cleft palate 11; OFC11
Parent terms: is a orofacial cleft; is a cleft lip
Evidence codes: IEA electronic annotation

Associated genes (1):
- bmp4 (bone morphogenetic protein 4): implicated via orthology, IEA based on BMP4 (Hsa)
